Organism: Xenopus laevis
Source: Gene Ontology annotations
Aspect: biological process
Evidence codes: IEA electronic annotation; ISS sequence or structural similarity

Genes annotated directly (1):
- lamtor1.S (late endosomal/lysosomal adaptor, MAPK and MTOR activator 1 S homeolog): acts upstream of or within, IEA; ISS

Genes annotated directly: acts upstream of or within, IEA (8):
klhl22.L klhl22.S lamtor4.S rraga.L rraga.S rragc.S rragd.L rragd.S

Genes annotated directly: acts upstream of or within, ISS (9):
- cpeb1.L (cytoplasmic polyadenylation element binding protein 1 L homeolog)
- cpeb1.S (cytoplasmic polyadenylation element binding protein 1 S homeolog)
- lamtor2.L (late endosomal/lysosomal adaptor, MAPK and MTOR activator 2 L homeolog)
- lamtor2.S (late endosomal/lysosomal adaptor, MAPK and MTOR activator 2 S homeolog)
- lamtor3.L (late endosomal/lysosomal adaptor, MAPK and MTOR activator 3 L homeolog)
- lamtor3l.L (late endosomal/lysosomal adaptor, MAPK and MTOR activator 3 like L homeolog)
- lamtor5.S (late endosomal/lysosomal adaptor, MAPK and MTOR activator 5 S homeolog)
- sh3bp4.L (SH3-domain binding protein 4 L homeolog)
- sh3bp4.S (SH3-domain binding protein 4 S homeolog)

GO term: cellular response to amino acid stimulus
Any process that results in a change in state or activity of a cell (in terms of movement, secretion, enzyme production, gene expression, etc.) as a result of an amino acid stimulus. An amino acid is a carboxylic acids containing one or more amino groups.
Identifier: GO:0071230
Synonyms: cellular response to amino acid
Parent terms: is a response to amino acid; is a cellular response to acid chemical
